Gene set: Hypoglycemia with deficiency of glycogen synthetase in the liver
Species: Homo sapiens
Database: Enrichr library Rare Diseases AutoRIF Gene Lists
Set type: genes associated with a disease
Resource: https://amp.pharm.mssm.edu/geneshot/

Genes (15):
- EBP (EBP cholestenol delta-isomerase)
- RAN (RAN, member RAS oncogene family)
- LOX (lysyl oxidase)
- APOC4 (apolipoprotein C4)
- HMOX1 (heme oxygenase 1)
- CEBPA (CCAAT enhancer binding protein alpha)
- PTEN (phosphatase and tensin homolog)
- GYS2 (glycogen synthase 2)
- MARK2 (microtubule affinity regulating kinase 2)
- ACSL1 (acyl-CoA synthetase long chain family member 1)
- GYS1 (glycogen synthase 1)
- GSK3B (glycogen synthase kinase 3 beta)
- IGFBP3 (insulin like growth factor binding protein 3)
- G6PD (glucose-6-phosphate dehydrogenase)
- MARK3 (microtubule affinity regulating kinase 3)
